microRNA set: apoptotic mitochondrial changes (GO:0008637)
Species: Rattus norvegicus
Database: miEAA, GO Annotations indirect mature

microRNAs (8):
- rno-miR-29a-3p
- rno-miR-145-5p
- rno-miR-1-3p
- rno-miR-106b-5p
- rno-miR-15b-5p
- rno-miR-16-5p
- rno-miR-29c-3p
- rno-miR-34a-5p
